Organism: Homo sapiens
Source: Probes & Drugs

Targets (9):
- ALDH1A1 (aldehyde dehydrogenase 1 family member A1): biochemical pActivity 4.4
- GAA (alpha glucosidase): biochemical pActivity 4.6
- KDM4E (lysine demethylase 4E): biochemical pActivity 4.5
- KMT2A (lysine methyltransferase 2A): biochemical pActivity 4.45
- LMNA (lamin A/C): biochemical pActivity 5.95
- MAPT (microtubule associated protein tau): biochemical pActivity 4.4
- MEN1 (menin 1): biochemical pActivity 4.5
- RORC (RAR related orphan receptor C): biochemical pActivity 4.95
- USP2 (ubiquitin specific peptidase 2): biochemical pActivity 4.7

Compound: PD233400
